# creatine biosynthetic process

Organism: Xenopus tropicalis
Source: Gene Ontology annotations
Aspect: biological process
Evidence codes: IBA biological aspect of ancestor; IEA electronic annotation

The chemical reactions and pathways resulting in the formation of creatine, N-[amino(imino)methyl]-N-methylglycine. Creatine is formed by a process beginning with amidino group transfer from L-arginine to glycine to form guanidinoacetate, followed by methyl group transfer from S-adenosyl-L-methionine to guanidinoacetate; it is then is phosphorylated to form a pool that stores high energy phosphate for the replenishment of ATP during periods of high, or fluctuating energy demand. In animals, most creatine is transported to and used in muscle.

Genes annotated directly (2):
- gamt (guanidinoacetate N-methyltransferase): acts upstream of or within, IEA | involved in, IBA
- gatm (glycine amidinotransferase (L-arginine:glycine amidinotransferase)): acts upstream of or within, IEA | involved in, IBA

Identifier: GO:0006601
Synonyms: creatine anabolism; creatine biosynthesis; creatine formation; creatine synthesis
Parent terms: is a creatine metabolic process; is a modified amino acid biosynthetic process; is a monocarboxylic acid biosynthetic process
